TFEB (transcription factor EB)
Homo sapiens, ChEA3, GTEx co-expression library

Content: the 300 genes whose expression follows the factor's most closely across GTEx samples

Co-expressed genes (300):
SH2B2, SCNM1, SSH2, TLR9, SHLD1, LAT2, SNAI3, RCSD1, NSUN5, ZMAT5, LINC00528, CYREN, HSPBAP1, MTMR14, APBA3, TIMM17B, NCF1C, NCF1, NINJ2, MOB3A, GPSM3, MAP2K6, SASH3, UBR5-DT, DNTTIP1,
RAC2, DYSF, CORO1A, NCF1B, SNX20, VAV1, SNRNP35, DOK3, WAS, CD53, MSL3, SLC15A4, UBALD2, ZNF586, PTPN6, GPR132, PIK3CD, ICAM3, CARD8-AS1, MED11, RHOG, RELT, UBE2D1, TASL, LSM10,
SNX11, RGS19, NKAP, TLR6, ST3GAL2, LAPTM5, ARHGDIB, ACAP1, TWF2, BATF, SP110, BACC1, GMIP, ARL11, QTGAL, LY86, TMLHE, GEMIN7, GRK6, LIMD2, FERMT3, USP10, NCF4, LINC01353, CCDC22,
ARHGAP30, S1PR4, FGD3, C16orf54, FBXO6, SELPLG, TMEM140, SOWAHD, PSTPIP1, ARHGAP9, ZNF865, RASGRP4, SPI1, TIPE2, CD37, BTK, LYN, PIK3CD-AS1, RNASET2, BORCS6, LILRA2, BIN2, RINL, ZNF438, MYO1F,
TREML2, AIM2, C2orf68, APBB1IP, SLC22A4, CFP, HCLS1, C19orf38, IL2RG, PSMB8-AS1, ADAM8, SHKBP1, IL6R, HCK, IGFLR1, ITGB2-AS1, CFLAR-AS1, LRRC25, NCF2, CYTH4, AP5B1, IRF2, ZNF787, ARHGAP25, GMFG,
ZDHHC18, ZNF341, ST8SIA4, DPEP2, CEACAM21, AKIRIN2, CCDC32, RIPOR2, SDHAF2, TBC1D10C, PIK3CG, PPCDC, PEAK3, CHMP6, ZNF672, AGO2, DNASE1L1, MIIP, RIN3, LILRA1, FUT7, ZNF592, KCNJ2-AS1, ARHGAP45, RARA-AS1,
H2BC4, LILRB3, NFE2, TMCC3, UNC13D, GAPT, MX2, SMAP2, MIF4GD, HCG27, EVI2B, CLEC4A, ARHGAP15, APOBR, GRB2, TNFRSF10C, LSP1, TBXAS1, SLC9A8, SIRPB1, RPS6KA1, LST1, ALOX12-AS1, ST20, TRAF3IP3,
IGSF6, CYBC1, CD300A, SIGLEC5, GPR141, ADGRE2, PELATON, TYROBP, PPP1R3D, ABTB1, FPR1, SIRPB2, B9D2, THEMIS2, RTF2, MIR3667HG, P2RY8, FGR, DOCK2, UCP2, ZNF319, MXD3, LCP1, SENCR, S100Z,
GPR65, PIK3R5, JAK3, CD300LF, PSMB9, CSF2RA, ARRB2, MSRB1, GPATCH3, INPP5D, LENG1, TLR1, DDX59, ZSCAN16, FRAT2, NLRP12, CXCR1, COTL1, GRAP, MPPE1, LINC02035, SIGLEC7, REM2, XKR8, PGS1,
IFNAR2, MEFV, FAM89B, SIPA1, SLC12A9, RFXANK, VSIR, JAML, LINC01841, PRAM1, NFAM1, SIGLEC14, MEF2B, SLC43A2, CYBA, LILRA6, NFYC, TMEM71, PTAFR, C1orf162, NMI, AGTRAP, IL27RA, IKZF1, GIMAP2,
VIM-AS1, SIGLEC9, SHISAL2A, PILRA, GRAP2, HTRA2, HBB, APOBEC3A, CDC42BPB, LINC00937, FMNL1, CD33, ITGB2, LINC02285, MFNG, PDE6G, AOAH, OSCAR, XPO6, IFITM2, CYB5R4, CEACAM4, BID, RNF166, TREML3P,
CEACAM3, BORCS8, TANGO2, PSTPIP2, NCF4-AS1, VASP, FRAT1, SIT1, TRIM21, HRH2, PMF1, LINC01410, CXorf38, NLRC4, PLCG2, FFAR2, SYK, FCGR2A, SLAMF6, LINC00877, C3orf86P, ALOX5, CSF3R, GLT1D1, RNF113A
